Organism: Homo sapiens
Source: Enrichr library Rare Diseases GeneRIF Gene Lists
Set type: genes associated with a disease
Resource: https://www.ncbi.nlm.nih.gov/gene/about-generif

Genes (20):
GNB3, RHO, GNAI1, GNAO1, RDH5, GRK1, BHLHE23, PDE6C, GNAT1, GRM6, CABP4, NYX, ABCA4, TRPM1, GPR179, TTLL5, LRIT3, CACNA1F, GABPA, SLC24A1

Gene list: Night blindness congenital stationary
